Organism: Homo sapiens
Source: Harmonizome dataset Pathway Commons Protein-Protein Interactions
Set type: interacting protein
Association: protein-protein associations from low-throughput or high-throughput protein-protein interaction data
Measurement: association by data aggregation

Genes (310):
ABCA1, ABCA9, ABCB1, ABRA, ACACA, ACACB, ACTC1, ADAMTS20, ADNP, AGK, AGPAT1, AHNAK, AHNAK2, AIFM2, AJAP1, ALPK3, ANLN, AP4B1, ARFGAP1, ARG1, ARID4B, ARID5B, ATM, ATP5F1C, ATP5PO,
ATP6V1D, BAHCC1, BICRA, BPTF, BRD10, BRWD1, BUB1, C4A, CACNA1G, CALCOCO2, CALD1, CAVIN3, CBFB, CCM2L, CDC26, CDC42EP1, CDK5RAP2, CDV3, CENPV, CEP170, CEP55, CFAP91, CFL1, CHAF1B, CKAP4,
CLEC11A, CLSTN1, CNOT11, CNOT4, CNTN5, CPSF2, CROCC, CSF1, CSMD2, CTBP1, CTR9, CYBA, DACT1, DDX24, DDX47, DDX51, DENND3, DENND6B, DHX58, DIP2B, DIRAS2, DNAH8, DNAJB12, DPM1, DUSP15,
DYNC1LI1, DYNLRB1, EHHADH, ELFN1, EP400, EPC1, ERBIN, ERP44, ETV3, ETV6, EXOSC1, FAF2, FAM117B, FANCM, FASTKD1, FERMT3, FLNA, FN1, FOSL2, FOXC2, FRMD6, FRMPD4, FZD10, FZR1, GABRR1,
GEMIN5, GFPT1, GPR158, GSK3B, GTF3C4, H1-1, H2AC4, H2AZ1, H2BC14, H3-3A, HADHB, HCFC2, HIRA, HK1, HNRNPC, HOXA10, HOXB5, HSD17B4, HSPB1, IGF2BP2, IL16, IL1B, IMMT, INSM1, ITGAL,
JUN, KALRN, KANK2, KARS1, KCNG3, KIAA0319, KIF12, KIF20B, KLF10, KMT2A, LBX2, LCN12, LGALS1, LGALS7B, LIMS1, LOX, LRP1B, LUZP1, MAGEB10, MAGI1, MAP1A, MAP3K1, MAP3K5, MAP3K7, MAP7D1,
MAST4, MATN4, MAX, MCF2L2, MCM4, MCTP2, MED12L, MFHAS1, MIB1, MIDEAS, MRGBP, MRPL14, MRTFA, MTRF1, MUC3A, MUC5AC, MYC, MYO18A, MYO1D, NAIP, NAV3, NCOR1, NCOR2, NFIL3, NOMO2,
NPC1L1, NPR1, NPTX2, NRDC, NUP98, OBSCN, OPHN1, OTUD4, PADI2, PALD1, PCBP2, PDHA2, PDLIM4, PDS5B, PFDN2, PGD, PHF20, PHF6, PITX2, PKM, PLA2G4A, PLEKHH1, PLOD2, PML, POLG,
POLR3A, POP4, PPA2, PPIP5K2, PPP2R3B, PREX2, PRG4, PRKAR1B, PRR11, PRRC2A, PSMA3, PSMC1, PSMD2, PTBP1, QPCTL, RAB11FIP5, RAD50, RAG1, RALGAPA1, RBFA, RBFOX2, RBM10, RBM39, RFX7, RIMS2,
RPL26L1, RPP30, RPRD2, RPS16, RPS2, RPS21, RPS27L, RRM1, RRP1B, RUNX1, RUNX2, SACS, SAMD9L, SBNO2, SDF4, SDHA, SEC11C, SERPINH1, SETX, SGO2, SH3RF1, SHANK2, SHE, SIPA1L3, SLC25A10,
SMARCA5, SMC6, SMTN, SMYD4, SNRPD2, SNRPF, SNX19, SPATA31H1, SQOR, ST6GALNAC6, SUCLG1, SUCLG2, SYNE1, TAF2, TBL2, TDG, TENM2, TEX2, TMEM131L, TMPRSS11A, TNFRSF18, TNPO1, TNR, TNS2, TPH1,
TPP1, TRABD2A, TRAK1, TRAP1, TRPM1, TRRAP, TUBA4A, TUBB3, TUBB6, TUFM, TXN, UBA1, UBA52, UBTF, UQCRFS1, USP10, USP36, USP48, WDFY3, WIPF1, XKRX, XYLT1, YAF2, ZBTB18, ZBTB40,
ZC3H18, ZC3H7B, ZFHX3, ZNF106, ZNF354B, ZNF541, ZNF586, ZNF703, ZNF740, ZZEF1

Gene set: CYP2U1
cytochrome P450, family 2, subfamily U, polypeptide 1. This gene encodes a member of the cytochrome P450 superfamily of enzymes. The cytochrome P450 proteins are monooxygenases which catalyze many reactions involved in drug metabolism and synthesis of cholesterol, steroids and other lipids. This enzyme is a hydroxylase that metabolizes arachidonic acid, docosahexaenoic acid, and other long chain fatty acids. [provided by RefSeq, Jul 2008] (NCBI Entrez Gene Database, 113612)
Link: http://www.ncbi.nlm.nih.gov/gene/113612
